Organism: Aspergillus nidulans FGSC A4
Source: Gene Ontology annotations
Aspect: molecular function
Evidence codes: IBA biological aspect of ancestor; IEA electronic annotation

Genes annotated directly (1):
- glpV: enables, IBA; IEA

GO term: glycogen phosphorylase activity
Catalysis of the reaction: glycogen + phosphate = maltodextrin + alpha-D-glucose 1-phosphate.
Identifier: GO:0008184
Parent terms: is a 1,4-alpha-oligoglucan phosphorylase activity
